Compounds and their targets, Probes & Drugs
Organism: Homo sapiens

FENOBUCARB: ACHE (biochemical pActivity 5.85); ACE2 (biochemical pActivity 7.54); AO-ACHE (biochemical pActivity 6.75)
PD178043: ACHE (biochemical pActivity 5.86)
PD182002: ACHE (biochemical pActivity 5.88); BCHE (biochemical pActivity 4.5)
PD182960: ACHE (biochemical pActivity 5.88); BCHE (biochemical pActivity 4.68)
PD217988: ACHE (biochemical pActivity 5.92); BCHE (biochemical pActivity 4.77)
PD168446: ACHE (biochemical pActivity 5.92); BCHE (covalent; biochemical pActivity 7.08)
MESUAGENIN A: ACHE (biochemical pActivity 5.97)
m-Methylanisole: ACHE (biochemical pActivity 5.98)
HALOXYSTEROL C: ACHE (biochemical pActivity 5.98); BCHE (biochemical pActivity 4.75)
BIS(8)-HUPERZINE B: ACHE (biochemical pActivity 5.99)
WAY-324093: ACHE (biochemical pActivity 6.0)
N,N'-(1',5'-pentylene)-bis-(-)-nor-MEP: ACHE (biochemical pActivity 6.0); BCHE (biochemical pActivity 6.72)
PD168447: ACHE (biochemical pActivity 6.06); BCHE (covalent; biochemical pActivity 7.46)
GALANTAMINE: ACHE (biochemical pActivity 6.1); BCHE (biochemical pActivity 4.87)
PD218717: ACHE (biochemical pActivity 6.11); BCHE (biochemical pActivity 4.42); IAP (biochemical pActivity 5.43)
PD183399: ACHE (biochemical pActivity 6.12); BCHE (biochemical pActivity 6.54)
PD218921: ACHE (biochemical pActivity 6.15); HSD17B10 (biochemical pActivity 4.4)
MESUAGENIN B: ACHE (biochemical pActivity 6.16)
PQM130: ACHE (biochemical pActivity 6.16); BCHE (biochemical pActivity 4.6)
PD183091: ACHE (biochemical pActivity 6.2); BCHE (biochemical pActivity 9.15)
PD179407: ACHE (biochemical pActivity 6.2); CYP3A4 (biochemical pActivity 5.11)
Yangambin: ACHE (biochemical pActivity 6.21); PTPN1 (biochemical pActivity 4.77)
p-Hydroxybenzaldehyde glucoside: ACHE (biochemical pActivity 6.24)
TASPINE: ACHE (biochemical pActivity 6.27)
WAY-322983: ACHE (biochemical pActivity 6.3)
M-Cresol: ACHE (biochemical pActivity 6.32)
P-XYLENE: ACHE (biochemical pActivity 6.36)
AChE-IN-26: ACHE (biochemical pActivity 6.38)
Decamethylenebispyridinium dibromide: ACHE (biochemical pActivity 6.4); BCHE (biochemical pActivity 5.3)
PD179458: ACHE (biochemical pActivity 6.41)
PD180819: ACHE (biochemical pActivity 6.43); BCHE (biochemical pActivity 4.75)
ENSACULIN: ACHE (biochemical pActivity 6.44)
OCTAAMINOACRIDINE: ACHE (biochemical pActivity 6.44)
PD178902: ACHE (biochemical pActivity 6.44)
PD179405: ACHE (biochemical pActivity 6.47); CYP3A4 (biochemical pActivity 6.74)
GNE-900: ACHE (biochemical pActivity 6.48); CHEK1 (biochemical pActivity 9.0; cellular pActivity 7.27)
PD182180: ACHE (biochemical pActivity 6.5)
PD230939: ACHE (biochemical pActivity 6.51)
Dihydro E2020: ACHE (biochemical pActivity 6.52)
PD218634: ACHE (biochemical pActivity 6.56)
